Gene set: PMC2775948__F2
Species: Homo sapiens
Database: Harmonizome dataset PFOCR Pathway Figure Associations 2023
Description: Integrated Proteomic Analysis of Human Cancer Cells and Plasma from Tumor Bearing Mice for Ovarian Cancer Biomarker Discovery (Pathway Figure Optical Character Recognition, )
Study: PMC2775948
Link: https://pfocr.wikipathways.org/figures/PMC2775948__F2.html
Set type: pathway

Genes (34):
- AIM2 (absent in melanoma 2)
- APOB (apolipoprotein B)
- AR (androgen receptor)
- C3AR1 (complement C3a receptor 1)
- CASP14 (caspase 14)
- CCN2 (cellular communication network factor 2)
- CCN3 (cellular communication network factor 3)
- CST7 (cystatin F)
- CTSB (cathepsin B)
- ENPP1 (ectonucleotide pyrophosphatase/phosphodiesterase 1)
- FASN (fatty acid synthase)
- FBLN1 (fibulin 1)
- FBLN2 (fibulin 2)
- FSTL1 (follistatin like 1)
- GCNT1 (glucosaminyl (N-acetyl) transferase 1)
- GLRX2 (glutaredoxin 2)
- IFI30 (IFI30 lysosomal thiol reductase)
- IGFBP2 (insulin like growth factor binding protein 2)
- IGFBP4 (insulin like growth factor binding protein 4)
- LCN2 (lipocalin 2)
- LYZ (lysozyme)
- MARCO (macrophage receptor with collagenous structure)
- MERTK (MER proto-oncogene, tyrosine kinase)
- NEU3 (neuraminidase 3)
- PLAA (phospholipase A2 activating protein)
- PROS1 (protein S)
- PTGES3 (prostaglandin E synthase 3)
- SCGB3A1 (secretoglobin family 3A member 1)
- SIRPA (signal regulatory protein alpha)
- SLC12A7 (solute carrier family 12 member 7)
- TGFB1 (transforming growth factor beta 1)
- THBS1 (thrombospondin 1)
- TYRO3 (TYRO3 protein tyrosine kinase)
- UNK (unk zinc finger)
